# tRNA modification (GO:0006400)

Organism: Caenorhabditis elegans
Source: WormEnrichr library GO Biological Process 2018
Set type: genes annotated to a Gene Ontology biological process

Genes (29):
aars-1, aars-2, C04H5.1, C11D2.4, C23G10.7, C53A5.17, F25B5.5, F40F9.10, F46B6.4, gro-1, JC8.4, metl-1, mtcu-1, mtcu-2, nath-10, nsun-2, pus-1, R74.7, seld-1, tag-124, thum-1, thum-3, trm-61A, tut-1, tut-2,
Y48C3A.20, Y49A3A.3, Y73B6BL.29, Y92H12BL.1
